Milk-Alkali Syndrome
Homo sapiens, Harmonizome dataset DisGeNET Gene-Disease Associations

Link: https://www.disgenet.org/browser/0/1/0/C0026141
Set type: disease
Association: gene-disease associations curated from genetic association studies
Measurement: genetic association by data aggregation from genome-wide association and other genetic association studies

Genes (13):
- CALCA (calcitonin related polypeptide alpha)
- CALCR (calcitonin receptor)
- CASR (calcium sensing receptor)
- CYP24A1 (cytochrome P450 family 24 subfamily A member 1)
- CYP27B1 (cytochrome P450 family 27 subfamily B member 1)
- IL6 (interleukin 6)
- KL (klotho)
- PTH (parathyroid hormone)
- PTHLH (parathyroid hormone like hormone)
- SLC34A1 (solute carrier family 34 member 1)
- TNF (tumor necrosis factor)
- TNFRSF11B (TNF receptor superfamily member 11b)
- TNFSF11 (TNF superfamily member 11)
